Organism: Saccharomyces cerevisiae S288C
Source: Saccharomyces Genome Database phenotype annotations

Genes whose perturbation gives this phenotype (1):
- ARG80 (Arg80p): reduction of function, classical genetics, generation time doubled PMID:357733

Phenotype: vegetative growth: decreased rate (arginine)
Parent terms: is a vegetative growth: decreased rate
